# Telomere C-strand synthesis initiation

Organism: Rattus norvegicus
Source: Reactome, Enrichment Map gene sets
Note: members projected from human orthologs

Genes (13):
- Terf2 (telomeric repeat binding factor 2)
- Ten1 (TEN1 subunit of CST complex)
- Ctc1 (CST telomere replication complex component 1)
- Terf1 (telomeric repeat binding factor 1)
- Acd (ACD, shelterin complex subunit and telomerase recruitment factor)
- Pot1 (protection of telomeres 1)
- Terf2ip (TERF2 interacting protein)
- Prim2 (DNA primase subunit 2)
- Tinf2 (TERF1 interacting nuclear factor 2)
- Stn1 (STN1 subunit of CST complex)
- Pola2 (DNA polymerase alpha 2, accessory subunit)
- Prim1 (DNA primase subunit 1)
- Pola1 (DNA polymerase alpha 1, catalytic subunit)

Identifier: R-RNO-174430.1
